Organism: Homo sapiens
Source: Comparative Toxicogenomics Database

Marker or mechanism genes (50):
- NEUROD1 (neuronal differentiation 1): PMID 23203475
- PNPLA6 (patatin like domain 6, lysophospholipase): PMID 8211998
- SLC18A2 (solute carrier family 18 member A2): PMID 12890883
- CSF3 (colony stimulating factor 3): PMID 17047649
- ATF3 (activating transcription factor 3): PMID 18701217, 18754875
- SERPINE1 (serpin family E member 1): PMID 21245421
- SLC10A2 (solute carrier family 10 member 2): PMID 21245421
- PTGS2 (prostaglandin-endoperoxide synthase 2): PMID 10698006
- ACHE (acetylcholinesterase (Yt blood group)): PMID 22240983
- FOS (Fos proto-oncogene, AP-1 transcription factor subunit): PMID 12890883
- ABCC2 (ATP binding cassette subfamily C member 2): PMID 21064136
- CHRNA4 (cholinergic receptor nicotinic alpha 4 subunit): PMID 20805988
- DPYD (dihydropyrimidine dehydrogenase): PMID 16435204
- TYMS (thymidylate synthetase): PMID 21064136
- ATXN8OS (ATXN8 opposite strand lncRNA): PMID 12470185
- NOTCH1 (notch receptor 1): PMID 23203475
- DHFR (dihydrofolate reductase): PMID 21064136, 21310277
- CAMKK1 (calcium/calmodulin dependent protein kinase kinase 1): PMID 21245421
- NFATC2 (nuclear factor of activated T cells 2): PMID 21245421
- NOS1 (nitric oxide synthase 1): PMID 9495865
- TTPA (alpha tocopherol transfer protein): PMID 11752462
- SOD1 (superoxide dismutase 1): PMID 11158245
- ADRB2 (adrenoceptor beta 2): PMID 21245421
- SHMT1 (serine hydroxymethyltransferase 1): PMID 21064136
- NOD1 (nucleotide binding oligomerization domain containing 1): PMID 11158245
- CASP9 (caspase 9): PMID 11150333
- SLC19A1 (solute carrier family 19 member 1): PMID 21064136
- MTHFR (methylenetetrahydrofolate reductase): PMID 21064136
- ARFGAP1 (ARF GTPase activating protein 1): PMID 20805988
- HES5 (hes family bHLH transcription factor 5): PMID 23203475
- GFAP (glial fibrillary acidic protein): PMID 10773198, 9427479, 9634552
- CYP2C9 (cytochrome P450 family 2 subfamily C member 9): PMID 21245421
- EN1 (engrailed homeobox 1): PMID 21892157
- ABCB1 (ATP binding cassette subfamily B member 1): PMID 17015054, 21064136
- SLC6A3 (solute carrier family 6 member 3): PMID 12890883
- ASCL1 (achaete-scute family bHLH transcription factor 1): PMID 23203475
- SLC2A1 (solute carrier family 2 member 1): PMID 23452774
- SCN8A (sodium voltage-gated channel alpha subunit 8): PMID 15170223
- ID3 (inhibitor of DNA binding 3): PMID 21245421
- CYP2C8 (cytochrome P450 family 2 subfamily C member 8): PMID 21245421
- TTC19 (tetratricopeptide repeat domain 19): PMID 21278747
- FOXG1 (forkhead box G1): PMID 23203475
- GUSB (glucuronidase beta): PMID 7073948, 7107415
- ABCG2 (ATP binding cassette subfamily G member 2 (JR blood group)): PMID 21064136
- KCNQ2 (potassium voltage-gated channel subfamily Q member 2): PMID 20805988
- PRODH (proline dehydrogenase 1): PMID 17412540
- TP53 (tumor protein p53): PMID 9369336
- SELENOP (selenoprotein P): PMID 14704310, 17961124
- MTRR (5-methyltetrahydrofolate-homocysteine methyltransferase reductase): PMID 21064136
- CASP3 (caspase 3): PMID 12196588

Therapeutic target genes (4):
- PENK (proenkephalin): PMID 12030189
- NGF (nerve growth factor): PMID 15093677
- TNF (tumor necrosis factor): PMID 14999072
- BDNF (brain derived neurotrophic factor): PMID 22240983

Disease: Nervous System Diseases
Identifier: MESH:D009422
